Organism: Danio rerio
Source: FishEnrichr library GO Biological Process 2018
Set type: genes annotated to a Gene Ontology biological process

Genes (32):
loxl1, rnf212b, plod1a, sae1, si:dkey-21c19, ube2ib, lipt2, pop5, lias, loxl4, plod2, rnf212, loxa, sumo3a, senp2, sumo3b, uspl1, sumo2a, loxl2b, loxl5a, senp3b, ube2ia, plod3, senp5, uba2,
senp3a, sumo2b, loxl2a, loxl3b, loxl3a, loxl5b, sumo1

Set: peptidyl-lysine modification (GO:0018205)
